Disease: Vestibular hypofunction
Species: Homo sapiens
Database: DisGeNET, all sources
UMLS: C1848606
Class: Finding

Score 0.1 to 0.3 (13):
HARS1, MITF, MT-TS2, MYO7A, TYR, CLRN1, USH1C, CIB2, ARSG, CDH23, PCDH15, CEP78, USH1G
